Organism: Xenopus laevis
Source: Alliance of Genome Resources disease annotations
Evidence codes: IEA electronic annotation

Associated genes (2):
- c3.L (complement C3 L homeolog): implicated via orthology, IEA based on C3 (Hsa)
- c3.S (complement C3 S homeolog): implicated via orthology, IEA based on C3 (Hsa)

Disease: age related macular degeneration 9
An age related macular degeneration conferred by variation in the C3 gene on chromosome 19p13.
Identifier: DOID:0110021
Synonyms: ARMD9
Parent terms: is a age related macular degeneration
